Organism: Homo sapiens
Source: Harmonizome dataset GO Biological Process Annotations 2023
Set type: biological process
Association: gene-biological process associations from curated gene annotations
Measurement: association by literature curation

Genes (8):
- CRP (C-reactive protein)
- ENPP3 (ectonucleotide pyrophosphatase/phosphodiesterase 3)
- GREM1 (gremlin 1, DAN family BMP antagonist)
- GSTP1 (glutathione S-transferase pi 1)
- IL33 (interleukin 33)
- LILRB1 (leukocyte immunoglobulin like receptor B1)
- LYN (LYN proto-oncogene, Src family tyrosine kinase)
- TNFAIP3 (TNF alpha induced protein 3)

Gene list: negative regulation of leukocyte proliferation
Any process that stops, prevents, or reduces the frequency, rate or extent of leukocyte proliferation. (Gene Ontology, GO_0070664)
Link: http://amigo.geneontology.org/amigo/term/GO_0070664
